Gene set: regulation of chemokine production
Species: Homo sapiens
Database: Harmonizome dataset GO Biological Process Annotations
Description: Any process that modulates the frequency, rate, or extent of chemokine production. (Gene Ontology, GO_0032642)
Link: http://amigo.geneontology.org/amigo/term/GO:0032642
Set type: biological process
Association: gene-biological process associations from curated gene annotations
Measurement: association by literature curation

Genes (54):
- TICAM1 (TIR domain containing adaptor molecule 1)
- RIPK2 (receptor interacting serine/threonine kinase 2)
- TLR7 (toll like receptor 7)
- TLR2 (toll like receptor 2)
- ACKR1 (atypical chemokine receptor 1 (Duffy blood group))
- ADAM17 (ADAM metallopeptidase domain 17)
- LBP (lipopolysaccharide binding protein)
- APOD (apolipoprotein D)
- MPL (MPL proto-oncogene, thrombopoietin receptor)
- SIGIRR (single Ig and TIR domain containing)
- IL4 (interleukin 4)
- IFNG (interferon gamma)
- FFAR2 (free fatty acid receptor 2)
- IL6R (interleukin 6 receptor)
- SNAI2 (snail family transcriptional repressor 2)
- IL33 (interleukin 33)
- EIF2AK2 (eukaryotic translation initiation factor 2 alpha kinase 2)
- C5 (complement C5)
- MAVS (mitochondrial antiviral signaling protein)
- IL1B (interleukin 1 beta)
- TLR9 (toll like receptor 9)
- MAP2K5 (mitogen-activated protein kinase kinase 5)
- F2RL1 (F2R like trypsin receptor 1)
- KLF4 (KLF transcription factor 4)
- HIF1A (hypoxia inducible factor 1 subunit alpha)
- MAPK9 (mitogen-activated protein kinase 9)
- ADORA2B (adenosine A2b receptor)
- ELANE (elastase, neutrophil expressed)
- CHIA (chitinase acidic)
- ZFPM1 (zinc finger protein, FOG family member 1)
- C1QTNF3 (C1q and TNF related 3)
- IL4R (interleukin 4 receptor)
- MUL1 (mitochondrial E3 ubiquitin protein ligase 1)
- ALOX15B (arachidonate 15-lipoxygenase type B)
- TNF (tumor necrosis factor)
- WNT5A (Wnt family member 5A)
- TWIST1 (twist family bHLH transcription factor 1)
- TIRAP (TIR domain containing adaptor protein)
- CD74 (CD74 molecule)
- MEFV (MEFV innate immunity regulator, pyrin)
- PYCARD (PYD and CARD domain containing)
- MIF (macrophage migration inhibitory factor)
- HMOX1 (heme oxygenase 1)
- DDX3X (DEAD-box helicase 3 X-linked)
- IL6 (interleukin 6)
- FFAR3 (free fatty acid receptor 3)
- AZU1 (azurocidin 1)
- ADIPOQ (adiponectin, C1Q and collagen domain containing)
- CSF1R (colony stimulating factor 1 receptor)
- TLR4 (toll like receptor 4)
- GSTP1 (glutathione S-transferase pi 1)
- IL33R (interleukin 33 receptor)
- TLR3 (toll like receptor 3)
- ADCYAP1 (adenylate cyclase activating polypeptide 1)
